Gene set: tbcd
Organism: Homo sapiens
Source: Harmonizome dataset GeneRIF Biological Term Annotations
Set type: biological term
Association: gene-biological term associations from literature-supported statements describing functions of genes
Measurement: association by literature curation
tubulin folding cofactor D. Cofactor D is one of four proteins (cofactors A, D, E, and C) involved in the pathway leading to correctly folded beta-tubulin from folding intermediates. Cofactors A and D are believed to play a role in capturing and stabilizing beta-tubulin intermediates in a quasi-native confirmation. Cofactor E binds to the cofactor D/beta-tubulin complex; interaction with cofactor C then causes the release of beta-tubulin polypeptides that are committed to the native state. [provided by RefSeq, Jul 2008] (NCBI Entrez Gene Database, 6904)

Genes (2):
- ARL2 (ARF like GTPase 2)
- TBCD (tubulin folding cofactor D)
